positive regulation of the force of heart contraction (GO:0098735)
Homo sapiens, miEAA, GO Annotations indirect mature

microRNAs (89):
hsa-let-7c-5p, hsa-miR-1-3p, hsa-miR-106b-5p, hsa-miR-122-5p, hsa-miR-1305, hsa-miR-143-3p, hsa-miR-146a-3p, hsa-miR-146a-5p, hsa-miR-147a, hsa-miR-15a-5p, hsa-miR-15b-5p, hsa-miR-16-5p, hsa-miR-17-5p, hsa-miR-1825, hsa-miR-185-5p, hsa-miR-190a-3p, hsa-miR-195-5p, hsa-miR-199a-5p, hsa-miR-199b-5p, hsa-miR-19a-3p, hsa-miR-19b-3p, hsa-miR-25-3p, hsa-miR-3135a, hsa-miR-3148, hsa-miR-3150b-3p,
hsa-miR-3161, hsa-miR-32-5p, hsa-miR-331-3p, hsa-miR-335-5p, hsa-miR-3606-3p, hsa-miR-3622a-5p, hsa-miR-3911, hsa-miR-3924, hsa-miR-3978, hsa-miR-410-3p, hsa-miR-4265, hsa-miR-4269, hsa-miR-4271, hsa-miR-4282, hsa-miR-4296, hsa-miR-4322, hsa-miR-4423-3p, hsa-miR-4433b-3p, hsa-miR-4533, hsa-miR-4668-3p, hsa-miR-4683, hsa-miR-4699-3p, hsa-miR-4708-5p, hsa-miR-4710, hsa-miR-4725-3p,
hsa-miR-4747-5p, hsa-miR-4766-5p, hsa-miR-4770, hsa-miR-4775, hsa-miR-4784, hsa-miR-494-3p, hsa-miR-500a-5p, hsa-miR-501-5p, hsa-miR-5011-5p, hsa-miR-507, hsa-miR-512-3p, hsa-miR-513a-3p, hsa-miR-513c-3p, hsa-miR-5196-5p, hsa-miR-557, hsa-miR-5582-5p, hsa-miR-5693, hsa-miR-574-5p, hsa-miR-590-3p, hsa-miR-599, hsa-miR-6088, hsa-miR-6124, hsa-miR-644a, hsa-miR-6715b-5p, hsa-miR-6768-5p,
hsa-miR-6780b-5p, hsa-miR-6783-5p, hsa-miR-6822-3p, hsa-miR-6847-5p, hsa-miR-6867-5p, hsa-miR-6888-5p, hsa-miR-760, hsa-miR-7845-5p, hsa-miR-7855-5p, hsa-miR-8057, hsa-miR-8485, hsa-miR-92a-3p, hsa-miR-92b-3p, hsa-miR-99a-5p
